Disease: developmental and epileptic encephalopathy 114
Species: Xenopus laevis
Database: Alliance of Genome Resources disease annotations
Description: A developmental and epileptic encephalopathy that is characterized by moderately to severely impaired intellectual development, onset of epilepsy within the first 18 months of life, and a choreiform, dystonic, or dyskinetic movement disorder and that has material basis in heterozygous mutation in the SLC32A1 gene on chromosome 20q11.
Identifier: DOID:0051086
Synonyms: DEE114
Parent terms: is a autosomal dominant disease; is a developmental and epileptic encephalopathy
Evidence codes: IEA electronic annotation

Associated genes (1):
- slc32a1.S (solute carrier family 32 member 1 S homeolog): implicated via orthology, IEA based on SLC32A1 (Hsa)
